excretory canal morphology variant WBPhenotype:0000704
Caenorhabditis elegans, WormEnrichr library RNAi Phenotypes WormBase 2018

Set type: genes associated with a phenotype

Genes (14):
- arx-1 (Actin-related protein 3)
- ceh-43 (Homeobox domain-containing protein;Homeobox protein ceh-43)
- exc-9 (Cysteine-rich protein 1)
- ifa-3 (Intermediate filament protein ifa-3)
- let-526 (ARID domain-containing protein)
- mig-6 (Papilin)
- mua-6 (Intermediate filament protein ifa-2)
- snfc-5 (SWI/SNF Subunit INI1 DNA binding domain-containing protein)
- sptf-3 (Specificity protein transcription factor 3)
- tbx-33 (Putative T-box protein 33)
- vha-1 (V-type proton ATPase 16 kDa proteolipid subunit c 1)
- vha-13 (V-type proton ATPase catalytic subunit A)
- vha-4 (V-type proton ATPase 21 kDa proteolipid subunit c'')
- vha-8 (V-type proton ATPase subunit E)
